# TG(22:0/20:5(5Z,8Z,11Z,14Z,17Z)/20:3n6)

Organism: Homo sapiens
Source: Harmonizome dataset HMDB Metabolites of Enzymes
Set type: metabolite
Association: protein-metabolite associations by manual literature curation
Measurement: association by literature curation

Genes (34):
- PNLIPRP1 (pancreatic lipase related protein 1)
- CD36 (CD36 molecule (CD36 blood group))
- LIPC (lipase C, hepatic type)
- MTTP (microsomal triglyceride transfer protein)
- PNPLA3 (patatin like domain 3, 1-acylglycerol-3-phosphate O-acyltransferase)
- PNLIPRP2 (pancreatic lipase related protein 2 (gene/pseudogene))
- LIPF (lipase F, gastric type)
- APOA1 (apolipoprotein A1)
- CETP (cholesteryl ester transfer protein)
- LIPA (lipase A, lysosomal acid type)
- CPT2 (carnitine palmitoyltransferase 2)
- APOE (apolipoprotein E)
- APOB (apolipoprotein B)
- DGAT1 (diacylglycerol O-acyltransferase 1)
- MOGAT1 (monoacylglycerol O-acyltransferase 1)
- CPT1A (carnitine palmitoyltransferase 1A)
- CES1 (carboxylesterase 1)
- P4HB (prolyl 4-hydroxylase subunit beta)
- LIPG (lipase G, endothelial type)
- SLC27A1 (solute carrier family 27 member 1)
- LIPE (lipase E, hormone sensitive type)
- PLB1 (phospholipase B1)
- PNPLA4 (patatin like domain 4, phospholipase and triacylglycerol lipase)
- APOC3 (apolipoprotein C3)
- LPL (lipoprotein lipase)
- MOGAT2 (monoacylglycerol O-acyltransferase 2)
- MOGAT3 (monoacylglycerol O-acyltransferase 3)
- APOA4 (apolipoprotein A4)
- MGLL (monoglyceride lipase)
- APOA5 (apolipoprotein A5)
- CEL (carboxyl ester lipase)
- CPT1B (carnitine palmitoyltransferase 1B)
- DGAT2 (diacylglycerol O-acyltransferase 2)
- PNLIP (pancreatic lipase)

Link: http://www.hmdb.ca/metabolites/HMDB46919
